Organism: Homo sapiens
Source: ChEA3 tissue library, pancreas
Content: genes co-expressed with the factor in samples of this tissue

Co-expressed genes (300):
FOXN1, ARHGAP28, ACADSB, USP46, EPHB1, AC060834.2, ADCYAP1R1, USP17L7, C10orf71, LARGE1, MYO5BP3, HECW1, RP11-308D16.2, SORCS1, ARL10, GARRE1, ADH4, VGLL3, PIEZO2, H1-4, MED9, SV2B, CDH8, ALG11, CDC27P1,
USP17L2, ZNF493, CECR2, POU2AF1, AC105342.1, NEDD4, RP11-10O17.1, CHAT, MYH6, MYH13, MYORG, REXO1L1P, KLF8, KRT43P, OTOG, AC009299.4, DPY19L2P2, LRTM2, GPR137C, DLGAP2, ATP12A, ZNF445, CAPS2, DNAH11, MYO18B,
TMTC1, DNM1P34, ERVW-1, FGF13, OR14C36, GADL1, SUCLG2P4, KCNA2, SPATA31E2P, CT476828.20, OR5AM1P, NTRK3, RP11-395L14.13, RP11-775L16.1, GOLGA8R, FYB2, USP17L23, AC008132.13, SMAD2, SHANK1, EPS15P1, SRRM4, NOBOX, LPA, TOR1AIP2,
SLC2A14, SLCO1A2, SHC4, PCDHA4, ZNF470, POTEC, RP11-12A20.6, CKBP1, RP11-536C10.21, KIAA2012, DNAJB8, LECT2, LRRTM4, CLCNKB, PCARE, WDR89, ZAN, DOCK7, DUX4L26, ACKR5, ROCK1P1, SLC14A2, RP11-726G1.1, C12orf60, CNGB1,
GALNT17, CECR7, GRIN2B, CLEC4E, RP11-546B8.6, TBC1D29P, OR11A1, SLC7A15P, FAM169BP, VWA3B, CT476828.21, CT476828.5, NEGR1, PBX1, TRO, RP11-432M8.5, CCDC144NL, DNM1P51, LRRC3B, ZIC4, ACSM5P1, AC008072.1, IGFL4, DUX4L34, PATE4,
LINC02898, KATNAL2, RP11-822E23.6, CDKL5, BX004987.1, USP17L9P, TCP10L3, C4BPB, OR10N1P, LILRB5, LMAN1L, SPATA31D5P, RGR, SLC2A5, BCRP2, ABCD1P2, LPO, CYB5R4, KLRD1, RP11-104C4.2, CCDC125, PPIP5K2, RP11-402K9.1, CICP11, GRAMD4P1,
ADGB, DUX4L17, SLC22A8, ZNF80, R3HDM2P1, TTC7B, KYNU, RP11-863N1.4, GPR26, RP11-554D14.1, SPPL2C, AC005034.2, PATE2, STK33, KCNV1, PRDM13, LINC02881, ADGRD1, TTC34, USP6, TOGARAM2, POFUT3, SLC22A25, RP11-766F14.2, AL023806.1,
AZGP1P1, MTRFR, REXO1L6P, LELP1, FAM90A12, C10orf105, SPATA31D4, CYB5R5, SPATA31A7, FOXN4, C1QTNF9, RP11-638I8.1, TPH2, ZNF670-ZNF695, AKR1B15, GOLGA8DP, FAM90A2P, SPATA31E1, GOLGA8F, POM121L3P, APOL4, FAM166AP5, ADAM6, RP11-424E7.6, DUX4L16,
KRT71, RP3-359N14.1, RDH16, HLA-L, MAPK9, ANKRD20A19P, ADGRF5P1, ADAMTS7P3, KNCN, FP325317.1, RP5-1063M23.3, MOXD2P, ADAMTS7P1, SPATA31A3, CHRNA7, CFAP92, AP005901.1, FRMPD2, RP1-142F18.2, ZNF646P1, HTRA4, TBC1D28, TEX9, TBC1D1, ABCA13,
RGS8, RP11-74M13.4, GALR1, CETN1, ABCB10P1, FOXI2, SPATA31B1P, PDE1C, RP11-548K12.5, SPMIP8, AGBL1, HPSE2, ZC3H11D, OR9G1, GSTM2, USP33, RP11-232A1.2, DMRTB1, RILPL2, PLA2G2F, RP5-1000K24.2, ZNF200, HUNK, CH507-254M2.6, DYNAP,
CPN2, KIR3DX1, ZNF519, RP13-580B18.2, RP11-285M22.2, DUX4L46, STOX2, HINT3, RIMBP3, MTARC1, RP11-452D2.2, RP11-9J18.1, CAPN6, IL6RP1, CLUHP5, NPAP1P4, GAPDHP53, ACSM2A, SCN4A, TBX4, RP11-69H7.2, DUX4L19, GAGE1, SIGLEC21P, ZNF423,
SPATA31D1, USP17L15, ZNF429, RP11-646I6.3, S1PR3, SLC22A12, TTC24, FTO, MTCO1P1, SIRPB1, OR5D15P, CTCFL, RAX, C16orf78, ZNF562, PRAMEF30P, ABCG4, DNAJC10, ANHX, PEAK1, FPGT-TNNI3K, SHISA9, ACTL7B, OR2G6, MYCLP2

Transcription factor: PKNOX2 (PBX/knotted 1 homeobox 2)
